Organism: Homo sapiens
Source: Harmonizome dataset GO Molecular Function Annotations 2015
Set type: molecular function

Genes (8):
SERINC1, SERINC2, SERINC3, SERINC5, SLC1A4, SLC1A5, SLC38A7, SLC7A10

Gene list: serine transmembrane transporter activity
Catalysis of the transfer of serine from one side of a membrane to the other. Serine is 2-amino-3-hydroxypropanoic acid. (Gene Ontology, GO_0022889)
Link: http://amigo.geneontology.org/amigo/term/GO:0022889
